myelination
Gallus gallus, Gene Ontology annotations

The process in which myelin sheaths are formed and maintained around neurons. Oligodendrocytes in the brain and spinal cord and Schwann cells in the peripheral nervous system wrap axons with compact layers of their plasma membrane. Adjacent myelin segments are separated by a non-myelinated stretch of axon called a node of Ranvier.

Identifier: GO:0042552
Parent terms: is a axon ensheathment
Child terms with annotated genes: central nervous system myelination (11); myelination in peripheral nervous system (8); myelin assembly (7); myelin maintenance (7)
Aspect: biological process
Evidence codes: IBA biological aspect of ancestor; IEA electronic annotation; ISS sequence or structural similarity

Genes annotated directly (4):
- MPZ (myelin protein zero): involved in, IBA; IEA; ISS
- FAM126A (family with sequence similarity 126 member A): involved in, ISS
- BCAS1 (breast carcinoma amplified sequence 1): involved in, IBA; IEA
- CNTNAP1 (contactin associated protein 1): involved in, IBA; IEA

Genes annotated directly: involved in, IBA (6):
- CMTM8 (CKLF like MARVEL transmembrane domain containing 8)
- GAL3ST1 (galactose-3-O-sulfotransferase 1)
- MAL (mal, T cell differentiation protein)
- MAL2 (mal, T-cell differentiation protein 2)
- MARVELD3L (MARVEL domain containing 3 like)
- MBP (myelin basic protein)

Genes annotated directly: involved in, IEA (16):
ERBB3, TMEM163, OLIG2, EIF2B4, COX16, HRAS, RAF1, MAP2K1, GRB2, MAPK3, TNFRSF21, EIF2B2, SELENOI, EIF2B5, ADGRG6, CNTN1

Further genes annotated to more specific terms (18):
- A0A8V0YVX2
- SIRT2 (sirtuin 2)
- NDRG1 (N-myc downstream regulated 1)
- MYRF (myelin regulatory factor)
- MPP5 (membrane palmitoylated protein 5)
- B4GALT5 (beta-1,4-galactosyltransferase 5)
- ARHGEF10 (Rho guanine nucleotide exchange factor 10)
- B4GALT6 (beta-1,4-galactosyltransferase 6)
- MIOS (meiosis regulator for oocyte development)
- SOX10 (SRY-box 10)
- TENM4 (teneurin transmembrane protein 4)
- CD9 (CD9 molecule)
- DEGS1 (delta 4-desaturase, sphingolipid 1)
- ABCD2 (ATP binding cassette subfamily D member 2)
- MYOC (myocilin)
- CLU (clusterin)
- PLP1 (proteolipid protein 1)
- FA2H (fatty acid 2-hydroxylase)
